# nuclear pore organization

Organism: Sus scrofa
Source: Gene Ontology annotations
Aspect: biological process
Evidence codes: IBA biological aspect of ancestor; IEA electronic annotation

A process that is carried out at the cellular level which results in the assembly, arrangement of constituent parts, or disassembly of the nuclear pore.

Genes annotated directly (5):
- CEP192 (centrosomal protein 192): involved in, IEA
- NDC1 (NDC1 transmembrane nucleoporin): involved in, IBA
- NUP133 (nucleoporin 133): involved in, IEA
- NUP205 (nucleoporin 205): involved in, IBA
- NUP35 (nucleoporin 35): involved in, IBA

Further genes annotated to more specific terms (8):
AHCTF1, FXR1, NUP107, NUP153, NUP93, NUP98, RTN4, TMEM170A

Identifier: GO:0006999
Synonyms: nuclear pore organisation
Parent terms: is a nucleus organization; is a protein-containing complex organization
Child terms with annotated genes: nuclear pore complex assembly (9)
